Organism: Homo sapiens
Source: Gene Ontology annotations
Aspect: biological process
Evidence codes: IBA biological aspect of ancestor; IDA direct assay; IEA electronic annotation; IGI genetic interaction; IMP mutant phenotype; ISS sequence or structural similarity

Genes annotated directly (17):
- CD86 (CD86 molecule): involved in, ISS
- EPHB2 (EPH receptor B2): involved in, IMP (occurs in B cell) PMID:24803541
- GALNT2 (polypeptide N-acetylgalactosaminyltransferase 2): involved in, IDA PMID:12438318
- GPI (glucose-6-phosphate isomerase): involved in, IDA PMID:3020690
- HLA-E (major histocompatibility complex, class I, E): involved in, IDA PMID:25631937
- IL10 (interleukin 10): acts upstream of, IGI with IL2 (occurs in B cell) PMID:22962438
- IL13 (interleukin 13): involved in, IBA; IEA
- IL2 (interleukin 2): acts upstream of, IGI with IL10 (occurs in B cell) PMID:22962438
- IL6 (interleukin 6): involved in, IDA PMID:3491322; ISS
- MZB1 (marginal zone B and B1 cell specific protein): involved in, ISS; IBA; IEA
- PTPRC (protein tyrosine phosphatase receptor type C): involved in, IMP PMID:1793833
- SASH3 (SAM and SH3 domain containing 3): involved in, IBA
- STX4 (syntaxin 4): involved in, IMP PMID:24055037
- TLR9 (toll like receptor 9): involved in, IDA PMID:23857366
- TNFRSF4 (TNF receptor superfamily member 4): acts upstream of, ISS
- TNFSF4 (TNF superfamily member 4): acts upstream of, ISS
- XBP1 (X-box binding protein 1): involved in, IDA PMID:11460154; ISS

Genes annotated directly: involved in, IEA (4):
- BTK (Bruton tyrosine kinase)
- IL33 (interleukin 33)
- IL5 (interleukin 5)
- TNF (tumor necrosis factor)

Genes annotated directly: involved in, ISS; IEA (6):
RBP4, CLCF1, PHB2, IL21, DNAJB9, PHB1

Shown not to apply (1):
- VAMP3 (vesicle associated membrane protein 3): involved in, IMP PMID:24055037

Further genes annotated to more specific terms (19):
HMCES, IL4, IL40, KMT5B, KMT5C, MAD2L2, MLH1, MSH2, PAXIP1, PMS2, RIF1, SHLD1, SHLD2, SHLD3, TFRC, TGFB1, TNFSF13, TP53BP1, XCL1

GO term: positive regulation of immunoglobulin production
Any process that activates or increases the frequency, rate, or extent of immunoglobulin production.
Identifier: GO:0002639
Synonyms: up regulation of immunoglobulin production; up-regulation of immunoglobulin production; upregulation of immunoglobulin production
Parent terms: is a regulation of immunoglobulin production; is a positive regulation of production of molecular mediator of immune response
Regulates: positively regulates immunoglobulin production
Child terms with annotated genes: positive regulation of isotype switching (19); positive regulation of immunoglobulin production in mucosal tissue (2)
